MOG-G-CCM
Homo sapiens, Harmonizome dataset COSMIC Cell Line Gene Mutation Profiles

disease: astrocytoma, anaplastic (Cell Line Ontology, CLO_0007817)

Set type: cell line
Association: gene-cell line associations by mutation of gene in cell line
Measurement: gene mutation by data aggregation

Genes (220):
LYVE1, CASP8, LRRC1, SFMBT2, KRTAP10-3, SEZ6L2, NME4, APLNR, OR2Y1, RXFP2, MCTP2, IGFN1, DCHS2, TLR9, FLT1, ZNF252P, ARHGAP30, MMP8, CYP4A11, DYNC1H1, CD37, PROKR2, SPACA7, MUC17, CFAP44,
KIF2C, ATP6V1H, PTPN18, SLC44A4, OR7C2, TMX4, SVOPL, ADAMTS18, SERPINA12, MGAM, MYO1C, ADAMTS8, ABCA8, KRTCAP3, GJB4, COL9A1, WWP1, TMEM182, VPS4A, SLCO4C1, HYDIN, FOXA3, WDFY4, SETD2, CCDC9,
SLC41A3, CMYA5, EGFLAM, DDX21, ZFP69B, DRGX, SLC9C2, AP3B1, EHF, CDK5RAP2, JAG1, GOLGA8IP, CEP164, SNX9, BSDC1, NLRP8, IGSF3, CLCN1, TOE1, GTF2A1L, KCTD6, CDH2, RPN2, RYR3, TCOF1,
OR2L13, PCSK2, OR5A1, FREM1, CADPS, CDC14A, COMMD2, IL21, HSPA5, COMP, TNS2, LDLRAD3, RIPK2, LBP, VAV2, UBE2J2, DTHD1, ZFAND4, XRN2, ZNF34, EHD2, MAGEB6, AK5, TENM2, SMC4,
NEURL1B, EPHB3, DECR2, DGKI, FASTKD3, MFSD11, RB1, DCAF12, HS3ST4, BSN, HOOK2, FIBCD1, ZNF546, VPS13B, DLX6, POLE, CD276, PLEC, DDB1, KRT14, MAGEC1, NTRK2, WDR11, CCDC27, XYLT1,
ZBTB24, GRIA1, OTOG, TIAM1, ADGRG7, ADAM12, CYP4B1, ZNF721, COL8A2, USP43, DLD, PRX, PDE4D, ZNF227, KMT2C, KCNV2, SLC5A7, FAM47C, ZNF830, ZNF678, TULP3, XKR7, PPRC1, MYH7, NAA15,
PLA2G4D, SYCE3, ANGPTL3, POLD1, MACF1, LILRA5, KPTN, JADE2, CNTNAP4, GJD2, OR51F1, RAP1GDS1, DOP1B, INTS1, SNX16, FLNC, CAMTA1, LARP1B, RABGGTB, GPNMB, FREM2, CSMD3, MAOA, DNAH11, OSBPL10,
DTX1, PPCS, PLXNA2, PANK1, WDFY3, TMEM132D, IQGAP2, CLPTM1, RAB11FIP1, ST7, PNLDC1, PLEKHG5, AGTR1, INSL3, MUC4, TP53, SEC11A, CDK13, RGS22, LILRB1, GJA4, CCDC144A, NUDT22, DYRK3, SCNN1B,
EPPK1, RNF111, ITGA1, ZNF460, SEMA6D, CEL, ROR2, MUC12, MYO5B, OBSCN, FOXD4L1, PARP8, LRRK1, CD1D, PPP1R12B, NCKAP1L, TAB1, KNL1, ZFHX3, CCDC66
